Organism: Homo sapiens
Source: ChEA3 tissue library, prostate
Content: genes co-expressed with the factor in samples of this tissue

Co-expressed genes (300):
HOXA3, MED27, AKR1B1, WSCD1, DDX19B, MT1L, ANKRD2, GALNT14, DONSON, LY6K, VOPP1, PSMB8, ZNF488, FAM24B, BID, GPN1, HOXA7, CRIM1, HOXC10, DGUOK, RIOX1, FTL, IFI27L1, TMEM102, EFEMP1,
RPS10P16, PGAP4, SHC1, RP11-322E11.6, OSBPL3, EIF6, CYP2S1, POPDC3, PROCR, ERLIN1, TMEM256-PLSCR3, USH1C, GRAMD1B, DUS2, LINC03040, LEMD1, GTF3C5, SNX6, ANXA2P2, POLR1H, RP11-83J16.3, SLC6A6, HOXB7, E2F4, RP11-686D22.7,
MED10, ADAM23, RGS19, PVR, ELF4, SCN3A, AGAP2, TOR4A, MB21D2, MBOAT1, MGAT2, PYGL, EHD4, NRM, MELTF, RAB34, CAVIN2, MEAK7, AGPAT2, ULK4P3, MTHFD1L, PCBP1, HTATIP2, TNFAIP1, FAM187A,
ZNF280A, CDCA7, IGFBPL1, LAPTM4B, C8orf58, MYL12A, FADD, UCHL1, ADD2, CDKN2A, FXYD5, H2AC10P, CIAPIN1, AJUBA, CHRFAM7A, HORMAD2, HMG20A, NUAK2, CARD11, ALDH3B1, CYCSP6, CDC25B, CNN2, PSMB9, TPM3,
NUDT5, SRI, MRPS10, AC011043.2, AC011841.1, ANKRD33B, TMX1, UTP4, IGSF23, EDEM2, NAB1, PGBD1, MYBPC2, PPP1R18, MTRR, CAV1, FOXE1, YWHAEP7, RSU1P1, SLFN12, SH3BP1, TRIM16, GLA, RPL23AP65, NBDY,
NOP56P1, HOXA2, SDC4, AKIRIN2, SLC35G2, PLA2G15, RP3-375P9.2, TUBA1A, RP11-435F17.1, CT83, DLX4, TRIM32, PCBP2P1, MAFA, BDNF, NCEH1, TUBB2B, CHIA, OSMR, MFNG, CYSTM1, DMAC2, H2BC10, PALM2AKAP2, CGB7,
ARL2BP, DPY19L1, PHF19, RP11-193H5.2, BCAT1, FTLP2, CTBP2P6, FRMD5, CCDC197, HRH1, HSPA2, TTC7A, TUBBP5, RP11-941H19.2, TPGS2, GSTO1, SLC25A21, TBC1D22B, CTDNEP1, SLC66A1LP, ZNF22, HLA-DPB2, GS1-21A4.2, VIPAS39, KCTD14,
TMEM171, TOR1A, THSD1, GLB1, HEXA, PSMB7, DPH3, UGCG, KCNK15, IKBIP, RP9P, ADORA1, RPL23AP2, ANXA2, ALPP, BTG4, RPL23AP74, CNR1, PATL1, RAE1, DMKN, NXT1, GPS2, SACK1G, EDIL3,
MAP7D3, ZFTA, TRPM5, RASA4DP, NNMT, SAE1, NFKBIE, COQ10A, MOB1A, IRAG2, PLP2, TRIM16L, RPL31P35, BRDT, RANGRF, TRIP6, TCN2, TNFRSF1A, GAPDHP69, RPS10P3, ALKAL1, GKN1, CPB1, ERI1, MAD2L1BP,
LRFN4, CH17-296N19.1, BMX, DADB-127H9.10, B4GALNT1, GTF2H4, CDH3, SMAD1, PUDP, PPIAP29, SLC16A13, PLAAT1, OVCA2, LBX2, NUDT7, MGAM2, FGF11, GNAT3, RP11-345F18.1, DAMA-236L13.20, TMLHE, COCH, MACROH2A2, PROSER2, KCNJ4,
AC098826.5, UBTD1, RBM38, CTBP2P4, CCDC187, KIRREL1, DRD5P2, STK24P1, ZNF705D, B4GALT5, GLS, RP1-186E20.1, SCRN1, DRD5, GS1-44D20.1, GUCA1A, ZIC1, KCNB2, PLIN3, NQO1, EXT1, RPL10AP6, RP11-330H6.5, H1-1, HTR3E,
MRPS6, NECTIN1, HEATR5A, ANXA2P1, MSH2, TFDP1, LIN28B, C11orf86, BFSP1, ZNF629, DRD5P1, UCP2, RP11-745A24.2, AC004692.5, GPAT3, AXL, HOXC11, EXOC2, CORO2B, DAXX, MED20, TMEM265, NOB1, ABT1, MFF

Transcription factor: HOXA1 (homeobox A1)
